# long-chain fatty acid import into peroxisome

Organism: Saccharomyces cerevisiae S288C
Source: Gene Ontology annotations
Aspect: biological process
Evidence codes: IBA biological aspect of ancestor; IDA direct assay; IEA electronic annotation; IGI genetic interaction

The directed movement of a long-chain fatty acid into a peroxisome. A long-chain fatty acid has an aliphatic tail containing 13 to 22 carbons.

Genes annotated directly (3):
- FAA2 (medium-chain fatty acid-CoA ligase FAA2): involved in, IGI with FOX2 (has input oleoyl-CoA) PMID:18757502
- PXA1 (ATP-binding cassette long-chain fatty acid transporter PXA1): involved in, IGI with FOX2 (has input oleoyl-CoA) PMID:18757502; IDA PMID:25118695; IEA; IBA
- PXA2 (ATP-binding cassette long-chain fatty acid transporter PXA2): involved in, IGI with FOX2 (has input oleoyl-CoA) PMID:18757502; IDA PMID:25118695; IEA; IBA

Complexes and other annotated entities (1):
- Peroxisomal ABC transporter complex PXA1-PXA2: involved in, IDA PMID:25118695

Identifier: GO:0015910
Synonyms: peroxisomal long-chain fatty acid import; peroxisomal long-chain fatty acid uptake
Parent terms: is a long-chain fatty acid transport; is a peroxisomal membrane transport; is a intracellular lipid transport; is a fatty acid transmembrane transport
